Organism: Xenopus tropicalis
Source: Xenbase phenotype annotations

Genes whose perturbation gives this phenotype (1):
- hpse2 (heparanase 2 (inactive)): morpholino injection PMID:24691552

Phenotype: abnormally protruding proctodeum
Abnormal(ly) protruding of proctodeum (Temporary definition).
Identifier: XPO:0115495
